# PMC2292640__F1

Organism: Homo sapiens
Source: Harmonizome dataset PFOCR Pathway Figure Associations 2023
Set type: pathway

SARS CORONAVIRUS AND INNATE IMMUNITY (Pathway Figure Optical Character Recognition, )

Genes (11):
- STAT1 (signal transducer and activator of transcription 1)
- IRF3 (interferon regulatory factor 3)
- IFNAR1 (interferon alpha and beta receptor subunit 1)
- TLR3 (toll like receptor 3)
- STAT2 (signal transducer and activator of transcription 2)
- ACE2 (angiotensin converting enzyme 2)
- MAVS (mitochondrial antiviral signaling protein)
- IRF9 (interferon regulatory factor 9)
- IFNAR2 (interferon alpha and beta receptor subunit 2)
- TRAF3 (TNF receptor associated factor 3)
- TYK2 (tyrosine kinase 2)

Study: PMC2292640
Link: https://pfocr.wikipathways.org/figures/PMC2292640__F1.html
